X-linked recessive inheritance
Homo sapiens, Human Phenotype Ontology gene annotations

A mode of inheritance that is observed for recessive traits related to a gene encoded on the X chromosome. In the context of medical genetics, X-linked recessive disorders manifest in males (who have one copy of the X chromosome and are thus hemizygotes), but generally not in female heterozygotes who have one mutant and one normal allele.

Identifier: HP:0001419
Synonyms: monoallelic_X_hemizygous; X-linked recessive
Parent terms: is a X-linked inheritance

Genes with this phenotype in their diseases (183):
- SYN1: epilepsy, X-linked 1, with variable learning disabilities and behavior disorders (OMIM:300491)
- BGN: X-linked spondyloepimetaphyseal dysplasia (OMIM:300106)
- AIFM1: spondyloepimetaphyseal dysplasia, Bieganski type (OMIM:300232); Charcot-Marie-Tooth disease X-linked recessive 4 (OMIM:310490); X-linked hereditary sensory and autonomic neuropathy with hearing loss (OMIM:300614); 1 more
- KIF4A: intellectual developmental disorder, X-linked 100 (OMIM:300923)
- DNAAF6: ciliary dyskinesia, primary, 36, X-linked (OMIM:300991)
- GPRASP2: X-linked external auditory canal atresia-dilated internal auditory canal-facial dysmorphism syndrome (OMIM:301018)
- MCTS1: immunodeficiency 118 (OMIM:301115)
- CFP: properdin deficiency, X-linked (OMIM:312060)
- SMS: intellectual developmental disorder, X-linked, syndromic, Snyder-Robinson type (OMIM:309583)
- HPRT1: Lesch-Nyhan syndrome (OMIM:300322); hypoxanthine guanine phosphoribosyltransferase partial deficiency (OMIM:300323)
- OFD1: Simpson-Golabi-Behmel syndrome type 2 (OMIM:300209); retinitis pigmentosa 23 (OMIM:300424); Joubert syndrome 10 (OMIM:300804)
- HS6ST2: Paganini-Miozzo syndrome (OMIM:301025)
- FGF13: X-Linked Intellectual Developmental Disorder 110 (OMIM:301095); developmental and epileptic encephalopathy, 90 (OMIM:301058)
- IDH3G: retinitis pigmentosa 99 (OMIM:301148)
- SSR4: SSR4-congenital disorder of glycosylation (OMIM:300934)
- EDA: X-linked hypohidrotic ectodermal dysplasia (OMIM:305100)
- ZIC3: VACTERL association, X-linked, with or without hydrocephalus (OMIM:314390); heterotaxy, visceral, 1, X-linked (OMIM:306955)
- SYP: intellectual developmental disorder, X-linked 96 (OMIM:300802)
- PLP1: Pelizaeus-Merzbacher spectrum disorder (OMIM:312080); hereditary spastic paraplegia 2 (OMIM:312920)
- PDE6G: retinitis pigmentosa (OMIM:268000)
- MID1: X-linked Opitz G/BBB syndrome (OMIM:300000)
- MSN: combined immunodeficiency due to moesin deficiency (OMIM:300988)
- FGD1 (FYVE, RhoGEF and PH domain containing 1): Aarskog-Scott syndrome, X-linked (OMIM:305400)
- LRAT: retinitis pigmentosa (OMIM:268000)
- BCORL1: Shukla-Vernon syndrome (OMIM:301029)
- ATP6AP2: X-linked parkinsonism-spasticity syndrome (OMIM:300911); intellectual developmental disorder, X-linked, syndromic, Hedera type (OMIM:300423); congenital disorder of glycosylation, type IIr (OMIM:301045)
- TIMM8A: deafness dystonia syndrome (OMIM:304700)
- RPL10: intellectual developmental disorder, X-linked, syndromic 35 (OMIM:300998)
- USP27X: intellectual developmental disorder, X-linked 105 (OMIM:300984)
- AIPL1 (AIP like 1 HSP90 co-chaperone): retinitis pigmentosa (OMIM:268000)
- MAGED2: Bartter disease type 5 (OMIM:300971)
- AP1S2: syndromic X-linked intellectual disability 5 (OMIM:304340)
- PTCHD1: autism, susceptibility to, X-linked 4 (OMIM:300830)
- C1GALT1C1: hemolytic uremic syndrome, atypical, 8, with rhizomelic short stature (OMIM:301110)
- MAMLD1: hypospadias 2, X-linked (OMIM:300758)
- CLCN5: low molecular weight proteinuria with hypercalciuric nephrocalcinosis (OMIM:308990); Dent disease type 1 (OMIM:300009); X-linked recessive hypophosphatemic rickets (OMIM:300554); 1 more
- UPF3B: intellectual developmental disorder, X-linked, syndromic 14 (OMIM:300676)
- CSTF2: X-Linked Intellectual Developmental Disorder 113 (OMIM:301116)
- ATP6AP1: immunodeficiency 47 (OMIM:300972)
- CACNA1F: X-linked cone-rod dystrophy 3 (OMIM:300476)
- IKBKG: immunodeficiency 33 (OMIM:300636); ectodermal dysplasia and immunodeficiency 1 (OMIM:300291)
- NYX: congenital stationary night blindness 1A (OMIM:310500)
- SLC6A8: creatine transporter deficiency (OMIM:300352)
- ATRX (ATRX chromatin remodeler): intellectual disability-hypotonic facies syndrome, X-linked, 1 (OMIM:309580)
- FTSJ1: intellectual developmental disorder, X-linked 9 (OMIM:309549)
- USP9X (ubiquitin specific peptidase 9 X-linked): intellectual developmental disorder, X-linked 99 (OMIM:300919)
- MAGT1: X-linked immunodeficiency with magnesium defect, Epstein-Barr virus infection and neoplasia (OMIM:300853); congenital disorder of glycosylation Icc (OMIM:301031)
- KDM5C: intellectual developmental disorder, X-linked, syndromic, Claes-Jensen type (OMIM:300534)
- TRAPPC2: spondyloepiphyseal dysplasia tarda, X-linked (OMIM:313400)
- OPN1MW: blue cone monochromacy (OMIM:303700); red-green color blindness (OMIM:303800)
- ABCD1 (ATP binding cassette subfamily D member 1): adrenoleukodystrophy (OMIM:300100)
- AR: partial androgen insensitivity syndrome (OMIM:312300); Hypospadias 1, X-Linked (OMIM:300633); androgen insensitivity syndrome (OMIM:300068); 1 more
- COL4A6: hearing loss, X-linked 6 (OMIM:300914)
- HCFC1: methylmalonic acidemia with homocystinuria, type cblX (OMIM:309541)
- OPN1LW: blue cone monochromacy (OMIM:303700); red color blindness (OMIM:303900)
- DDX3X: intellectual disability, X-linked 102 (OMIM:300958)
- TMLHE: epsilon-trimethyllysine hydroxylase deficiency (OMIM:300872)
- OCRL: Dent disease type 2 (OMIM:300555); oculocerebrorenal syndrome (OMIM:309000)
- WNK3: Prieto syndrome (OMIM:309610)
- TSR2: Diamond-Blackfan anemia 14 with mandibulofacial dysostosis (OMIM:300946)
- IDS: mucopolysaccharidosis type 2 (OMIM:309900)
- DMD: Duchenne muscular dystrophy (OMIM:310200); Becker muscular dystrophy (OMIM:300376)
- TEX11: spermatogenic failure, X-linked, 2 (OMIM:309120)
- CLRN1: retinitis pigmentosa (OMIM:268000)
- AFF2: FRAXE intellectual disability (OMIM:309548)
- FGF16: syndactyly type 8 (OMIM:309630)
- CNGA1: retinitis pigmentosa (OMIM:268000)
- OPHN1: intellectual developmental disorder, X-linked, syndromic, Billuart type (OMIM:300486)
- FOXP3: immune dysregulation-polyendocrinopathy-enteropathy-X-linked syndrome (OMIM:304790)
- TAF1: X-linked dystonia-parkinsonism (OMIM:314250); intellectual developmental disorder, X-linked, syndromic 33 (OMIM:300966)
- IGSF1: X-linked central congenital hypothyroidism with late-onset testicular enlargement (OMIM:300888)
- CCDC22: Ritscher-Schinzel syndrome 2 (OMIM:300963)
- MED12: FG syndrome 1 (OMIM:305450); blepharophimosis - intellectual disability syndrome, MKB type (OMIM:300895); intellectual developmental disorder, X-linked, syndromic, Lujan-Fryns type (OMIM:309520)
- DLG3: intellectual developmental disorder, X-linked 90 (OMIM:300850)
- ZRSR2: orofaciodigital syndrome 21 (OMIM:301132)
- MBTPS2: Olmsted syndrome, X-linked (OMIM:300918); keratosis follicularis spinulosa decalvans, X-linked (OMIM:308800); osteogenesis imperfecta, type 19 (OMIM:301014); 1 more
- ARX: intellectual disability, X-linked, with or without seizures, ARX-related (OMIM:300419); developmental and epileptic encephalopathy, 1 (OMIM:308350); Partington syndrome (OMIM:309510)
- ZC4H2: Wieacker-Wolff syndrome (OMIM:314580, 20/20)
- BCAP31: severe motor and intellectual disabilities-sensorineural deafness-dystonia syndrome (OMIM:300475)
- RS1 (retinoschisin 1): X-linked retinoschisis (OMIM:312700)
- CFAP418: retinitis pigmentosa (OMIM:268000)
- GATA1: thrombocytopenia, X-linked, with or without dyserythropoietic anemia (OMIM:300367); beta-thalassemia-X-linked thrombocytopenia syndrome (OMIM:314050); congenital nonspherocytic hemolytic anemia 9 (OMIM:301083); 1 more
- ARHGEF9: developmental and epileptic encephalopathy, 8 (OMIM:300607)
- LAS1L: Wilson-Turner syndrome (OMIM:309585)
- ARSL: X-linked chondrodysplasia punctata 1 (OMIM:302950)
- TAFAZZIN: Barth syndrome (OMIM:302060)
- TBC1D32: orofaciodigital syndrome IX (OMIM:258865)
- FANCB: Fanconi anemia complementation group B (OMIM:300514)
- EBP: MEND syndrome (OMIM:300960)
- LAGE3: Galloway-Mowat syndrome 2, X-linked (OMIM:301006)
- NDP: Norrie disease (OMIM:310600); exudative vitreoretinopathy 2, X-linked (OMIM:305390)
- KLHL15: intellectual developmental disorder, X-linked 103 (OMIM:300982)
- MID2: intellectual developmental disorder, X-linked 101 (OMIM:300928)
- SMC1A: Cornelia de Lange syndrome 2 (OMIM:300590)
- NSDHL: CK syndrome (OMIM:300831)
- STAG2 (STAG2 cohesin complex component): Holoprosencephaly 13, X-linked (OMIM:301043)
- CLDN2: azoospermia, obstructive, with nephrolithiasis (OMIM:301060)
- IL1RAPL1: intellectual developmental disorder, X-linked 21 (OMIM:300143)
- GPR143: nystagmus 6, congenital, X-linked (OMIM:300814)
- IQSEC2: intellectual developmental disorder, X-linked 1 (OMIM:309530)
- NDUFA1: mitochondrial complex I deficiency, nuclear type 12 (OMIM:301020)
- CYBB: granulomatous disease, chronic, X-linked (OMIM:306400); X-linked Mendelian susceptibility to mycobacterial diseases due to CYBB deficiency (OMIM:300645)
- PIGA: NEURODEVELOPMENTAL DISORDER WITH EPILEPSY AND HEMOCHROMATOSIS (OMIM:301072); multiple congenital anomalies-hypotonia-seizures syndrome 2 (OMIM:300868)
- CHRDL1 (chordin like 1): isolated congenital megalocornea (OMIM:309300)
- GLA: Fabry disease (OMIM:301500)
- GPC4: Keipert syndrome (OMIM:301026)
- CFAP47: spermatogenic failure, X-linked, 3 (OMIM:301059)
- ABCB7: X-linked sideroblastic anemia with ataxia (OMIM:301310)
- BTK: Bruton-type agammaglobulinemia (OMIM:300755); isolated growth hormone deficiency type III (OMIM:307200)
- SLC9A7: intellectual developmental disorder, X-linked 108 (OMIM:301024)
- PHF8: intellectual developmental disorder, X-linked, syndromic, Siderius type (OMIM:300263)
- GRIA3: syndromic X-linked intellectual disability 94 (OMIM:300699)
- ANOS1: hypogonadotropic hypogonadism 1 with or without anosmia (OMIM:308700)
- CRX: retinitis pigmentosa (OMIM:268000)
- ALAS2: X-linked sideroblastic anemia 1 (OMIM:300751)
- THOC2: intellectual developmental disorder, X-linked, syndromic, Kumar type (OMIM:300957)
- RPGR: primary ciliary dyskinesia-retinitis pigmentosa syndrome (OMIM:300455); macular degeneration, X-linked atrophic (OMIM:300834)
- SLC16A2: Allan-Herndon-Dudley syndrome (OMIM:300523)
- FLNA: frontometaphyseal dysplasia 1 (OMIM:305620); intestinal pseudoobstruction, neuronal, chronic idiopathic, X-linked (OMIM:300048)
- MAOA (monoamine oxidase A): Brunner syndrome (OMIM:300615)
- PRPS1: phosphoribosylpyrophosphate synthetase superactivity (OMIM:300661); Charcot-Marie-Tooth disease X-linked recessive 5 (OMIM:311070); Arts syndrome (OMIM:301835); 1 more
- POLA1: X-linked intellectual disability, van Esch type (OMIM:301030); X-linked reticulate pigmentary disorder (OMIM:301220)
- EIF2S3: MEHMO syndrome (OMIM:300148)
- MECP2: severe neonatal-onset encephalopathy with microcephaly (OMIM:300673); X-linked intellectual disability-psychosis-macroorchidism syndrome (OMIM:300055); intellectual developmental disorder, X-linked, syndromic, Lubs type (OMIM:300260)
- PHKA1: glycogen storage disease IXd (OMIM:300559)
- BRWD3: intellectual developmental disorder, X-linked 93 (OMIM:300659)
- AMMECR1: midface hypoplasia, hearing impairment, elliptocytosis, and nephrocalcinosis (OMIM:300990)
- WAS: X-linked severe congenital neutropenia (OMIM:300299); Wiskott-Aldrich syndrome (OMIM:301000); thrombocytopenia 1 (OMIM:313900)
- OTUD5: multiple congenital anomalies-neurodevelopmental syndrome, X-linked (OMIM:301056)
- SLC9A6: Christianson syndrome (OMIM:300243)
- TSPAN7 (tetraspanin 7): intellectual developmental disorder, X-linked 58 (OMIM:300210)
- FHL1: X-linked myopathy with postural muscle atrophy (OMIM:300696); Uruguay faciocardiomusculoskeletal syndrome (OMIM:300280)
- OTC: ornithine carbamoyltransferase deficiency (OMIM:311250)
- UBA1: infantile-onset X-linked spinal muscular atrophy (OMIM:301830)
- CD40LG: hyper-IgM syndrome type 1 (OMIM:308230)
- FAM50A: Armfield syndrome (OMIM:300261)
- RBMX: intellectual developmental disorder, X-linked, syndromic, Shashi type (OMIM:300238)
- ATP11C: X-linked congenital hemolytic anemia (OMIM:301015)
- MTM1: X-linked myotubular myopathy (OMIM:310400)
- DOCK11: autoinflammatory disease, multisystem, with immune dysregulation, X-linked (OMIM:301109)
- ATP2B3: X-linked progressive cerebellar ataxia (OMIM:302500)
- PHKA2: glycogen storage disease IXa1 (OMIM:306000)
- EMD: Emery-Dreifuss muscular dystrophy 1, X-linked (OMIM:310300)
- RBM10: TARP syndrome (OMIM:311900)
- F9: hemophilia B (OMIM:306900); X-linked thrombophilia due to factor IX defect (OMIM:300807)
- RAB39B: early-onset parkinsonism-intellectual disability syndrome (OMIM:311510); intellectual developmental disorder, X-linked 72 (OMIM:300271)
- NR0B1: X-linked adrenal hypoplasia congenita (OMIM:300200)
- TLR7 (toll like receptor 7): immunodeficiency 74, COVID-19-related, X-linked (OMIM:301051)
- CUL4B (cullin 4B): intellectual developmental disorder, X-linked, syndromic, Cabezas type (OMIM:300354)
- RBP3: retinitis pigmentosa (OMIM:268000)
- VMA21 (vacuolar ATPase assembly factor VMA21): X-linked myopathy with excessive autophagy (OMIM:310440)
- FRMPD4: intellectual developmental disorder, X-linked 104 (OMIM:300983)
- GPC3: Simpson-Golabi-Behmel syndrome type 1 (OMIM:312870)
- IGBP1: corpus callosum, agenesis of, with impaired intellectual development, ocular coloboma, and micrognathia (OMIM:300472)
- NAA10 (N-alpha-acetyltransferase 10, NatA catalytic subunit): Ogden syndrome (OMIM:300855)
- STS: recessive X-linked ichthyosis (OMIM:308100)
- L1CAM: X-linked complicated corpus callosum dysgenesis (OMIM:304100); MASA syndrome (OMIM:303350); X-linked hydrocephalus with stenosis of the aqueduct of Sylvius (OMIM:307000)
- ATP7A: occipital horn syndrome (OMIM:304150); X-linked distal spinal muscular atrophy type 3 (OMIM:300489); Menkes disease (OMIM:309400)
- ROM1: retinitis pigmentosa (OMIM:268000)
- POU3F4: X-linked mixed hearing loss with perilymphatic gusher (OMIM:304400)
- SMPX: myopathy, distal, 7, adult-onset, X-linked (OMIM:301075)
- AVPR2: diabetes insipidus, nephrogenic, X-linked (OMIM:304800); nephrogenic syndrome of inappropriate antidiuresis (OMIM:300539)
- PHF6: Borjeson-Forssman-Lehmann syndrome (OMIM:301900)
- IRS4: hypothyroidism, congenital, nongoitrous, 9 (OMIM:301035)
- IL2RG: combined T cell and B cell immunodeficiency (OMIM:312863); T-B+ severe combined immunodeficiency due to gamma chain deficiency (OMIM:300400)
- PAK3: intellectual developmental disorder, X-linked 30 (OMIM:300558)
- NONO: intellectual developmental disorder, X-linked, syndromic 34 (OMIM:300967)
- F8: hemophilia A (OMIM:306700)
- XIAP: X-linked lymphoproliferative disease due to XIAP deficiency (OMIM:300635); X-linked lymphoproliferative disease due to SH2D1A deficiency (OMIM:308240)
- DKC1: dyskeratosis congenita, X-linked (OMIM:305000)
- POF1B: premature ovarian failure 2B (OMIM:300604)
- SH2D1A: X-linked lymphoproliferative disease due to SH2D1A deficiency (OMIM:308240)
- SH3KBP1: immunodeficiency 61 (OMIM:300310)
- RLIM: intellectual disability, X-linked 61 (OMIM:300978)
- OGT: intellectual developmental disorder, X-linked 106 (OMIM:300997)
- GK: inborn glycerol kinase deficiency (OMIM:307030)
- UBE2A: intellectual developmental disorder, X-linked, syndromic, Nascimento type (OMIM:300860)
- SASH3: immunodeficiency 102 (OMIM:301082)
- PQBP1: Renpenning syndrome (OMIM:309500)
- ARL6: retinitis pigmentosa (OMIM:268000)
- PGK1: glycogen storage disease due to phosphoglycerate kinase 1 deficiency (OMIM:300653)
- NKAP: intellectual developmental disorder, X-linked, syndromic, Hackmann-Di Donato type (OMIM:301039)
- ELF4: autoinflammatory syndrome, familial, X-linked, Behcet-like 2 (OMIM:301074)
